ABC1
Homo sapiens, Harmonizome dataset CCLE Cell Line Gene Mutation Profiles

Set type: cell line
Association: gene-cell line associations by mutation of gene in cell line
Measurement: gene mutation by hybrid capture sequencing

Genes (108):
AAK1, ACACA, ACVR1C, ADAM17, ADAM28, ADGRG4, AKAP12, ALPK1, ALS2, ARID1A, ARNT, ATP11A, AURKC, CACNB2, CBL, CCNT1, CD79B, CDC73, CHD9, CHIC2, CHRNA5, CLTCL1, CNTN6, CREB3L2, CYP27B1,
DGKB, DYRK1A, EGF, EIF3H, EML4, EPHA6, ERCC3, ETV1, FANCM, FLI1, FLT3, FMN2, GH1, GLI1, GRIA3, GRIN2A, GRK7, GSK3A, HNF1A, ILK, ITGB4, ITGB6, ITPR2, KAT6B, KDM5A,
KLK7, KNL1, LATS2, LRP1B, MAF, MAML3, MAP3K1, MAP3K14, MAP3K21, MAPK14, MSH3, MTOR, NCAM1, NCOA3, NEK11, NEK3, NF1, NLK, NOTCH2, NOTCH4, NR1H2, NSD1, OXSR1, PASK, PAX3,
PCDH15, PCM1, PGR, PIK3C2A, PMS1, PRKDC, RECQL4, RGL4, RIOK1, ROBO2, ROCK1, RPS6KA5, RPS6KB1, RRM2, RYK, SEPTIN9, SLC22A15, SLK, STK31, TCL6, TIE1, TLK1, TMEM123, TNK2, TP53,
TP63, TRADD, TRIM42, TRIO, TTN, VEGFC, VRK3, ZNF423
